# AADN04001907.1

Organism: Gallus gallus
Source: miEAA, miRBase Chromosomes mature

microRNAs (2):
gga-miR-7470-3p, gga-miR-7470-5p
